Mitotic Telophase/Cytokinesis R-HSA-68884
Homo sapiens, Enrichr library Reactome 2022

Set type: genes taking part in a curated pathway
Resource: https://reactome.org/download-data

Genes (13):
- MAU2 (MAU2 sister chromatid cohesion factor)
- PMEPA1 (prostate transmembrane protein, androgen induced 1)
- PLK1 (polo like kinase 1)
- PDS5B (PDS5 cohesin associated factor B)
- STAG2 (STAG2 cohesin complex component)
- NIPBL (NIPBL cohesin loading factor)
- SMC1A (structural maintenance of chromosomes 1A)
- WAPL (WAPL cohesin release factor)
- PDS5A (PDS5 cohesin associated factor A)
- KIF23 (kinesin family member 23)
- KIF20A (kinesin family member 20A)
- RAD21 (RAD21 cohesin complex component)
- SMC3 (structural maintenance of chromosomes 3)
